endoplasmic reticulum-trans-Golgi network membrane contact site
Bos taurus, Gene Ontology annotations

An organelle membrane contact site between the endoplasmic reticulum (ER) membrane and the trans-Golgi network (TGN) membrane.

Identifier: GO:0160258
Parent terms: is a organelle membrane contact site
Aspect: cellular component
Evidence codes: IEA electronic annotation

Genes annotated directly (3):
- CERT1 (ceramide transporter 1): is active in, IEA
- OSBPL10 (oxysterol binding protein like 10): is active in, IEA
- OSBPL9 (oxysterol binding protein like 9): located in, IEA
